progressive myoclonus epilepsy 1A
Homo sapiens, Alliance of Genome Resources disease annotations

An Unverricht-Lundborg syndrome that has material basis in homozygous or compound heterozygous in the CSTB gene on chromosome 21q22.3.

Identifier: DOID:0111452
Synonyms: EPM1A
Parent terms: is a autosomal recessive disease; is a Unverricht-Lundborg syndrome
Evidence codes: IAGP association of genotype and phenotype

Associated genes (1):
- CSTB (cystatin B): implicated, IAGP
